CHEMBL1164265
Homo sapiens, DSigDB

Evidence: kinase inhibitor profiling, Roche panel

Targets (1):
- LTK (leukocyte receptor tyrosine kinase): Ki 1.99526 nM
